Organism: Homo sapiens
Source: Harmonizome dataset Reactome Pathways 2014
Set type: pathway

Genes (39):
- A2M (alpha-2-macroglobulin)
- C1QBP (complement C1q binding protein)
- CD177 (CD177 molecule)
- F10 (coagulation factor X)
- F11 (coagulation factor XI)
- F12 (coagulation factor XII)
- F13A1 (coagulation factor XIII A chain)
- F13B (coagulation factor XIII B chain)
- F2 (coagulation factor II, thrombin)
- F2R (coagulation factor II thrombin receptor)
- F3 (coagulation factor III, tissue factor)
- F5 (coagulation factor V)
- F7 (coagulation factor VII)
- F8 (coagulation factor VIII)
- F9 (coagulation factor IX)
- FGA (fibrinogen alpha chain)
- FGB (fibrinogen beta chain)
- FGG (fibrinogen gamma chain)
- GP1BA (glycoprotein Ib platelet subunit alpha)
- GP1BB (glycoprotein Ib platelet subunit beta)
- GP5 (glycoprotein V platelet)
- GP9 (glycoprotein IX platelet)
- KLKB1 (kallikrein B1)
- KNG1 (kininogen 1)
- PF4 (platelet factor 4)
- PF4V1 (platelet factor 4 variant 1)
- PRCP (prolylcarboxypeptidase)
- PROC (protein C, inactivator of coagulation factors Va and VIIIa)
- PROCR (protein C receptor)
- PROS1 (protein S)
- PRTN3 (proteinase 3)
- SERPINA5 (serpin family A member 5)
- SERPINC1 (serpin family C member 1)
- SERPIND1 (serpin family D member 1)
- SERPINE2 (serpin family E member 2)
- SERPING1 (serpin family G member 1)
- TFPI (tissue factor pathway inhibitor)
- THBD (thrombomodulin)
- VWF (von Willebrand factor)

Gene list: Formation of Fibrin Clot (Clotting Cascade)
Link: http://www.reactome.org/PathwayBrowser/#/R-HSA-140877
